CASGID syndrome
Homo sapiens, Alliance of Genome Resources disease annotations

A syndrome characterized by an elevated glutamate to glutamine ratio and impaired intellectual development with the variable features of infantile cataract, skin abnormalities, seizures, and progressive spastic quadriplegia that has material basis in heterozygous mutation in the GLS gene, which encodes glutaminase, on chromosome 2q32.

Identifier: DOID:0061156
Synonyms: CASGID; infantile cataract, skin abnormalities, glutamate excess, and impaired intellectual development
Parent terms: is a autosomal dominant disease; is a intellectual disability; is a syndrome; is a cataract; is a Skin Abnormalities; is a amino acid metabolic disorder
Evidence codes: IAGP association of genotype and phenotype

Associated genes (1):
- GLS (glutaminase): implicated, IAGP
